Metopic Synostosis
Homo sapiens, Enrichr library GeDiPNet 2023

Set type: genes associated with a disease
Resource: http://gedipnet.bicnirrh.res.in/

Genes (24):
ALX4, ASXL3, BBS9, BMP2, EFNB1, ERF, EZH2, FGFR1, FGFR2, FREM1, GNAS, H3-3A, HUWE1, IFT122, NELL1, PTCH1, SIX2, SMAD6, SON, TCF12, TWIST1, WDR35, ZIC1, ZNF462
